Factor XII deficiency
Homo sapiens, Enrichr library Rare Diseases AutoRIF Gene Lists

Set type: genes associated with a disease
Resource: https://amp.pharm.mssm.edu/geneshot/

Genes (116):
- ACE (angiotensin I converting enzyme)
- ACR (acrosin)
- AGA (aspartylglucosaminidase)
- AKT2 (AKT serine/threonine kinase 2)
- ALOX5 (arachidonate 5-lipoxygenase)
- APC (APC regulator of Wnt signaling pathway)
- APOB (apolipoprotein B)
- APOE (apolipoprotein E)
- APP (amyloid beta precursor protein)
- AREG (amphiregulin)
- ATM (ATM serine/threonine kinase)
- BCR (BCR activator of RhoGEF and GTPase)
- BOK (BCL2 family apoptosis regulator BOK)
- BOLL (boule RNA binding protein)
- C1QBP (complement C1q binding protein)
- C1R (complement C1r)
- C1S (complement C1s)
- C2 (complement C2)
- C3 (complement C3)
- C4A (complement C4A (Chido/Rodgers blood group))
- C4B (complement C4B (Chido/Rodgers blood group))
- C5 (complement C5)
- C6 (complement C6)
- C9 (complement C9)
- CA2 (carbonic anhydrase 2)
- CCR5 (C-C motif chemokine receptor 5)
- CD4 (CD4 molecule)
- CD40 (CD40 molecule)
- CD44 (CD44 molecule (IN blood group))
- CD46 (CD46 molecule)
- CGA (glycoprotein hormones, alpha polypeptide)
- CRP (C-reactive protein)
- CTLA4 (cytotoxic T-lymphocyte associated protein 4)
- CTRL (chymotrypsin like)
- CX3CL1 (C-X3-C motif chemokine ligand 1)
- CX3CR1 (C-X3-C motif chemokine receptor 1)
- EDA (ectodysplasin A)
- EGF (epidermal growth factor)
- EGFR (epidermal growth factor receptor)
- EGR2 (early growth response 2)
- F11 (coagulation factor XI)
- F12 (coagulation factor XII)
- F7 (coagulation factor VII)
- F8 (coagulation factor VIII)
- FGF1 (fibroblast growth factor 1)
- FGF2 (fibroblast growth factor 2)
- FGF7 (fibroblast growth factor 7)
- FGFR2 (fibroblast growth factor receptor 2)
- FH (fumarate hydratase)
- GAL (galanin and GMAP prepropeptide)
- GCG (glucagon)
- GIP (gastric inhibitory polypeptide)
- GPI (glucose-6-phosphate isomerase)
- HBD (hemoglobin subunit delta)
- HDC (histidine decarboxylase)
- HOXB1 (homeobox B1)
- HOXB5 (homeobox B5)
- HOXD4 (homeobox D4)
- HP (haptoglobin)
- HRG (histidine rich glycoprotein)
- HSPA1B (heat shock protein family A (Hsp70) member 1B)
- ICAM1 (intercellular adhesion molecule 1)
- IDE (insulin degrading enzyme)
- IL17A (interleukin 17A)
- IL17C (interleukin 17C)
- IL6 (interleukin 6)
- INA (internexin neuronal intermediate filament protein alpha)
- INS (insulin)
- ITCH (itchy E3 ubiquitin protein ligase)
- KIN (Kin17 DNA and RNA binding protein)
- KIT (KIT proto-oncogene, receptor tyrosine kinase)
- KLF4 (KLF transcription factor 4)
- KLKB1 (kallikrein B1)
- LARS1 (leucyl-tRNA synthetase 1)
- LDLR (low density lipoprotein receptor)
- LOX (lysyl oxidase)
- LPL (lipoprotein lipase)
- MAG (myelin associated glycoprotein)
- MAL (mal, T cell differentiation protein (MAL blood group))
- MARCO (macrophage receptor with collagenous structure)
- MASP1 (MBL associated serine protease 1)
- MTHFR (methylenetetrahydrofolate reductase)
- MVD (mevalonate diphosphate decarboxylase)
- NSD1 (nuclear receptor binding SET domain protein 1)
- OSM (oncostatin M)
- PGAP1 (post-GPI attachment to proteins inositol deacylase 1)
- PIP (prolactin induced protein)
- PLAT (plasminogen activator, tissue type)
- PLAUR (plasminogen activator, urokinase receptor)
- PLG (plasminogen)
- POLE (DNA polymerase epsilon, catalytic subunit)
- POLI (DNA polymerase iota)
- POLL (DNA polymerase lambda)
- POR (cytochrome p450 oxidoreductase)
- POSTN (periostin)
- PRKN (parkin RBR E3 ubiquitin protein ligase)
- PROS1 (protein S)
- PTPRC (protein tyrosine phosphatase receptor type C)
- SERPINA5 (serpin family A member 5)
- SERPING1 (serpin family G member 1)
- SIRT1 (sirtuin 1)
- SNCA (synuclein alpha)
- SPINT2 (serine peptidase inhibitor, Kunitz type 2)
- STAT3 (signal transducer and activator of transcription 3)
- STH (saitohin)
- TAT (tyrosine aminotransferase)
- TF (transferrin)
- TFPI (tissue factor pathway inhibitor)
- TGFBI (transforming growth factor beta induced)
- THBD (thrombomodulin)
- TLR4 (toll like receptor 4)
- TNF (tumor necrosis factor)
- TPO (thyroid peroxidase)
- TTPA (alpha tocopherol transfer protein)
- TYR (tyrosinase)
- VWF (von Willebrand factor)
